Organism: Homo sapiens
Source: GenCC gene-disease validity submissions

Genes (1):
- GAB1 (GRB2 associated binding protein 1): limited (unknown, Labcorp Genetics (formerly Invitae)) PMID:29408807

Disease: autosomal recessive nonsyndromic hearing loss 26
Identifier: MONDO:0011553
